Organism: Homo sapiens
Source: Enrichr library Jensen COMPARTMENTS
Set type: proteins located in a subcellular compartment
Resource: http://compartments.jensenlab.org/

Genes (27):
- BMAL1 (basic helix-loop-helix ARNT like 1)
- CBX5 (chromobox 5)
- CDK9 (cyclin dependent kinase 9)
- CLOCK (clock circadian regulator)
- CTBP1 (C-terminal binding protein 1)
- DDX17 (DEAD-box helicase 17)
- DDX3X (DEAD-box helicase 3 X-linked)
- DDX5 (DEAD-box helicase 5)
- DPF1 (double PHD fingers 1)
- DPF2 (double PHD fingers 2)
- DPF3 (double PHD fingers 3)
- DST (dystonin)
- EGR1 (early growth response 1)
- ERVW-1 (endogenous retrovirus group W member 1, envelope)
- HBB (hemoglobin subunit beta)
- HNF1A (HNF1 homeobox A)
- HYLS1 (HYLS1 centriolar and ciliogenesis associated)
- MED25 (mediator complex subunit 25)
- PHF10 (PHD finger protein 10)
- RBM8A (RNA binding motif protein 8A)
- RELA (RELA proto-oncogene, NF-kB subunit)
- RELB (RELB proto-oncogene, NF-kB subunit)
- S100B (S100 calcium binding protein B)
- SP100 (SP100 nuclear body protein)
- SPI1 (Spi-1 proto-oncogene)
- TBP (TATA-box binding protein)
- UCHL1 (ubiquitin C-terminal hydrolase L1)

Gene set: Viral transcriptional complex
